Organism: Mus musculus
Source: Alliance of Genome Resources curated wild-type expression
Aspect: anatomical structure

Genes expressed here (1):
- Krt5 (keratin 5): (TS27, immunohistochemistry) PMID:33199643

Structure: hyponychium
Identifier: EMAPA:37508
Parent terms: part of limb epidermis; part of epidermis cornified layer
